# sprouting angiogenesis

Organism: Homo sapiens
Source: Harmonizome dataset GO Biological Process Annotations 2025
Set type: biological process
Association: gene-biological process associations from curated gene annotations
Measurement: association by literature curation

The extension of new blood vessels from existing capillaries into avascular tissues resulting from the proliferation of blood vessel endothelial cells. (Gene Ontology, GO_0002040)

Genes (59):
- VEGFB (vascular endothelial growth factor B)
- ANGPT1 (angiopoietin 1)
- VEGFC (vascular endothelial growth factor C)
- PIK3R3 (phosphoinositide-3-kinase regulatory subunit 3)
- ROBO1 (roundabout guidance receptor 1)
- PACSIN2 (protein kinase C and casein kinase substrate in neurons 2)
- LOXL2 (lysyl oxidase like 2)
- ESM1 (endothelial cell specific molecule 1)
- CDH5 (cadherin 5)
- KDR (kinase insert domain receptor)
- RAMP2 (receptor activity modifying protein 2)
- PTK2B (protein tyrosine kinase 2 beta)
- GREM1 (gremlin 1, DAN family BMP antagonist)
- NAXE (NAD(P)HX epimerase)
- EHD4 (EH domain containing 4)
- MICALL1 (MICAL like 1)
- NRP1 (neuropilin 1)
- YJEFN3 (YjeF N-terminal domain containing 3)
- BMPER (BMP binding endothelial regulator)
- ADGRA2 (adhesion G protein-coupled receptor A2)
- RSPO3 (R-spondin 3)
- RECK (reversion inducing cysteine rich protein with kazal motifs)
- JMJD6 (jumonji domain containing 6, arginine demethylase and lysine hydroxylase)
- SRF (serum response factor)
- SLIT2 (slit guidance ligand 2)
- OTULIN (OTU deubiquitinase with linear linkage specificity)
- EPHB4 (EPH receptor B4)
- CCBE1 (collagen and calcium binding EGF domains 1)
- PGF (placental growth factor)
- TEK (TEK receptor tyrosine kinase)
- CRIPTO3 (cripto, EGF-CFC family member 3)
- NRARP (NOTCH regulated ankyrin repeat protein)
- E2F8 (E2F transcription factor 8)
- RNF213 (ring finger protein 213)
- FLT4 (fms related receptor tyrosine kinase 4)
- ACVRL1 (activin A receptor like type 1)
- CDH13 (cadherin 13)
- MIA3 (MIA SH3 domain ER export factor 3)
- SEMA5A (semaphorin 5A)
- EGR3 (early growth response 3)
- ADTRP (androgen dependent TFPI regulating protein)
- ENG (endoglin)
- DLL1 (delta like canonical Notch ligand 1)
- AKT1 (AKT serine/threonine kinase 1)
- FLT1 (fms related receptor tyrosine kinase 1)
- VEGFA (vascular endothelial growth factor A)
- EFNB2 (ephrin B2)
- FGF13 (fibroblast growth factor 13)
- PARVA (parvin alpha)
- GPLD1 (glycosylphosphatidylinositol specific phospholipase D1)
- VEGFD (vascular endothelial growth factor D)
- CTNND1 (catenin delta 1)
- SEMA3E (semaphorin 3E)
- NR4A1 (nuclear receptor subfamily 4 group A member 1)
- THBS1 (thrombospondin 1)
- ITGB1BP1 (integrin subunit beta 1 binding protein 1)
- E2F7 (E2F transcription factor 7)
- TGFB1 (transforming growth factor beta 1)
- BMP4 (bone morphogenetic protein 4)

Link: http://amigo.geneontology.org/amigo/term/GO:0002040
